Organism: Homo sapiens
Source: Enrichr library ENCODE TF ChIP-seq 2015
Set type: target genes near binding peaks of a transcription factor in ChIP experiments
Resource: http://genome.ucsc.edu/ENCODE/downloads.html

Genes (1605):
SDHB, OSBP, NFX1, MIR3196, AIMP2, NME1, TMEM102, LOC100505783, C15orf61, PHF20, MARS2, ZC3H15, ADAM10, MAP1LC3B, LOC84931, CCDC61, MIR632, LOC100507589, CREBRF, ZNF554, CHMP2B, MRPS2, HNRNPA1P10, DDX18, FAM168B,
JAK3, ZNF717, COQ7, CLCN6, HPS1, DPH2, SLC35E3, RNF146, ATP5MF-PTCD1, ST7, CBX6, CNPPD1, BLOC1S1, GTF2B, CLCN7, AKR1C1, C2orf42, NRDC, COMTD1, ACY3, SIRAL1, LRRC41, CHCHD3, PCED1A, NR3C2,
IGF2R, ZNF669, ZNF90, ARSK, EXTL2, NAMPT, UBXN1, PCK2, SNHG20, AVL9, SHF, LOC158572, SEPTIN2, LOC653061, UBE2B, TNFAIP3, NFIL3, COA6, RBM15B, PPP1R12B, NOL10, PRDX4, DCPH1, CEP63, FAM27C,
FNIP1, ATP6V0B, ENC1, NR0B2, EBP, RPL10, ZAP70, SUB1, HOXD1, NHLRC1, GLYR1, ADHFE1, POLR3E, LOC643837, GRB2, FBXO32, SLC11A2, HS1BP3, HNRNPH2, AKAP10, IPO7, IL34, PIP5K1A, LIG3, SUMO3,
DEPDC7, TCEAL7, EIF3A, LOC100506469, CABLES2, H2AC18, STEEP1, MIMS1, MSTO2P, EFCAB12, DNAAF1, SLC7A5P2, GPATCH3, SEC11C, BOLA2, SNRPC, DNAJB12, STAG3L2, SNX5, WWP2, MIPEP, ATP6V0E2, OSER1, ANXA4, ARHGDIA,
SGO1, MRPL2, EIF4G1, VGLL4, DZIP1, GHDC, SRRD, DNAJC16, C14orf132, RAPGEF3, MED28, COX5A, CSTB, CCDC144BP, SLC25A13, SSTR1, BABAM2, GPS2, METAP1D, CYTH3, KLHL12, ADAR, CHFR, FMR1, SEC14L1,
SLC7A5, PLD3, CPQ, BEX1, TBX6, LOC100133445, RPS15, RBM6, EIF4A1, BTF3L4, RHEBL1, ZNG1B, LDHA, LOC727849, SKIDA1, SPOCD1, POTEF, CDC50A, IDUA, CUL9, SDHC, CIMAP3, LGALS8-AS1, LNPK, SLC39A14,
SLC19A2, STRBP, MYO9A, PRPF19, GPSM2, CEACAM1, SLC15A4, C1orf174, AQP7P1, LINC00240, POGK, SNAR-A7, TP53INP1, PSMD6, SLC9A8, HMOX2, USP32, PIAS4, ALDH3A2, PDCD6IP, ABCB6, GATD1, ATXN3, LAD1, PAH,
GTF2H2, SPTLC2, CAHM, RETREG2, CD68, MIR1538, CIAO3, AGTRAP, LOC283922, CT45A2, MRPL37, FUNDC2, LATS2, LOC100507194, MDN1, POLR3C, U2AF1, KLF3, BEX3, GRSF1, ODF2, VPS37B, HEATR1, U2SURP, QSOX2,
RPL19, HOXA1, ARHGAP12, COA7, RIDA, MRM1, RGS9BP, COIL, NTHL1, ORM2, ATP6V1C1, RFESD, GPRASP3, SKAP2, EIF3C, USHBP1, GUSBP2, SWAP70, ATF1, ZHX2, LOC729513, ACTN1, MRPL30, DHX58, ZNF706,
RPIA, SF3B1, GIGYF2, HMOX1, SYNE4, COMMD4, AKT1S1, BAX, EPG5, SNAR-B1, UBE4B, WBP2, MAPRE2, BOLA2B, ATP5ME, C19orf47, NRAS, TRIB1, OSGIN1, HSD17B7P2, RNASEK, UNC93B1, MRPL15, SCAP, WDSUB1,
CYTOR, FERRY3, VPS26A, WASHC5, EARS2, RAB21, CARMN, DNAJC12, WASHC2A, DAZAP1, PNO1, AP5Z1, ZNF507, GIT2, LOC100128822, POGLUT1, SPPL3, SULT1A3, SELENOS, NAA38, KLHL22, DPP9, TBL1X, EIF4EBP3, TCEANC2,
ENO2, C12orf43, RNF181, METTL8, COMMD9, LOC100190986, GMFB, SRRM1, HOXA11-AS, RPL36AL, VPS16, VPS35, ZNF767P, CLEC18C, ARL17A, DDX3X, CEL, SETDB1, GAREM2, CCDC191, ZNF253, MTDH, LOC100507557, SLX1B-SULT1A4, OR4F16,
THAP6, ATG14, NANP, STK4, RRS1, NUP188, RLIM, TXLNGY, CLTC, RAB29, SEC24A, BRCA2, PTTG1IP, COMMD1, PRKAR1B, TMEM222, TOMM20, LOC144742, FAM47E, ATF4, PNPO, ATP6V1G1, NDUFAF5, NUP98, CEBPA,
ZNF417, MTX3, TNKS2, SMNDC1, NOC3L, CORO7-PAM16, CORO7, LOC100507300, MRPS15, TOM1L2, ATP6V0D1, FAM86HP, KCNE4, HMGCL, INTS6, SUMF1, BLOC1S1-RDH5, RHNO1, SLC66A1, VPS35L, HINT3, C6orf52, VPS11, VPS26C, PLBD2,
LOC728875, PDX1, CRY1, RNF123, ZNG1A, KDM6A, HSD11B1L, KNG1, GK, PRMT3, FBXL2, SNX8, PAGE4, AP3D1, LZTFL1, ZNRF2, LOC100506804, DTX3, RBM19, THUMPD2, PIP4P1, SNAR-A6, HPS4, AARS1, AAMP,
CTSD, ZNF322, TXNL1, TASP1, COX14, PES1, SNAR-A3, RBX1, ZMYND8, SNAR-C3, RPL7L1, AKR1A1, H4C12, UBE2Q2P2, PANK3, BCL6, AATF, CLN6, LOC100132356, HNRNPUL1, LOC100506023, TAF8, GCAT, FLVCR2, FBXO31,
CHM, CLP1, LOC100302650, PCLO, DEPP1, TUBA1C, NIPSNAP1, PTPN23, PIERCE1, YBX1, POLR2J2, LAP3, CLEC18B, USF2, HOXB7, EEF2, LOC100505676, LRIG3, DDX11L10, CT45A3, BCRP3, MTCH2, LOC388152, FAM86DP, RABEP1,
POGLUT2, HNRNPA3, RPUSD4, NOL6, FOXRED2, MEGF9, NEAT1, AP4M1, COG5, RMND1, CAPZA2, ZBTB40, STK17B, ACBD6, CENPM, FLJ25758, EIF3B, ZNF771, SUPT16H, RUMY2, GALE, SNX16, IVNS1ABP, GUF1, GTF2IRD2,
SNRPE, HOGA1, ASCC2, ECHDC1, CCDC126, CCDC32, RRP15, DOLK, IER5, INTU, L2HGDH, FAM241B, ZNF280A, SSUH2, ANXA6, ULK3, BFAR, B3GNT9, PPIL4, SH3BP2, PIGP, FAM3C, MINDY2, PHF7, GUCY2C,
RFXANK, TLE3, BOLA1, C2orf78, PMS2P5, S100A6, ARSA, VEGFB, RBBP4, SNAR-B2, PDZK1, GPAT4, ARRDC2, MCM2, SEC23IP, TAF5L, NPY1R, EGLN2, PDCD4, RGS7, LRRC8D, AKAP1, GID4, HDAC5, LOC645166,
SHFL, GALNS, NEU1, SLC38A2, RSPRY1, LAMTOR4, TBCB, SLC9A5, ALDOC, ISOC2, ACSS2, STMN1, UHRF2, SLC31A2, LOC255512, DNAJC8, ETFA, TGFBRAP1, NLE1, DVL2, HSF2BP, TIMM8A, HIF1A, SIRT1, STARD10,
SLC43A1, RNF34, SPCS2, CDK4, CHD9, HOXD10, H3C15, APEX1, LOC100289361, RNF44, TNPO2, TSN, CBX8, H4C15, BORCS6, GAA, ZC3H11A, CCNB2, NME1-NME2, PRKCSH, PTEN, SKIC3, HSPE1-MOB4, GAN, KIF25,
SNAR-A10, TMEM150A, ANKRD36, QTGAL, UAP1L1, DOP1B, BPNT1, C9orf85, RAB5A, NUDCD3, LOC642361, CELP, RAP1GAP, XRRA1, CTNS, RAB7A, VPS33A, SCARNA2, ENO1, DHRS12, UTP25, FLAD1, CYB5R5, MRPL34, XKR9,
REPIN1, DOCK1, TMA16, RAB32, RAB31, NOMO1, TNFRSF21, PTCH1, UBE3D, H3C14, MIR181A2HG, NR6A1, HUS1, ABHD8, KPNA2, DNASE1L1, LOC100499466, ATP6V0C, CHAF1A, LSM10, TADA1, TBC1D20, LOC100272217, ATPAF2, NPRL3,
HOXA11, HOXC13, ATP5MC1, YAF2, LOC80054, UBE2V2, BRI3, GPR176, TPD52, POC1A, REXO2, PPP2R3C, FAM13A, ST6GALNAC3, SAP30, TRAF3IP2-AS1, XYLB, MTRNR2L2, SNAR-A11, HCFC2, SFXN2, ESRP2, UGT1A1, GEMIN7, SIRT2,
DARS1, ZNF512, ACSL3, GGT5, CANX, RCAN1, TTC3, ANKRD20A1, ZNF93, EXOC1, ZBTB24, FAM90A1, RACGAP1, TIMM10, GATB, TCEAL9, TRMT112, UGT2A3, YPEL5, NOL7, ATG5, LOC647979, VAC14, IGF2BP1, RNFT2,
ARL3, SULT1A4, ZNF783, RAI14, DNA2, ZNF814, THRAP3, PRKAR1A, TMEM14C, C2orf76, LOC400927, PRRC2C, KLF6, RMC1, PRCD, MIR3180-5, MARCHF8, RNF185, LOC595101, FAM27B, GNPDA1, WDR19, KLHL24, FBXO33, ATP7A,
PDP2, GTF2IP1, COMMD3, NAGPA, SLC7A2, FLJ33065, ARSG, HERC5, CDIP1, ABHD4, SPRYD4, UTS2R, RCL1, GTPBP1, MTMR14, VMA21, VPS8, C4orf46, MAFG-AS1, TBK1, ANKRD36B, HEMK2, EFCAB10, LAMP1, GATA4,
VIPR1, RCBTB1, WSB2, ERCC6, RRP7A, CCDC167, SNHG8, MCPH1, GRN, PCF11, TRIM37, FRA10AC1, CHEK2, XRN2, DDTL, TMEM59, TRPM7, RNF115, MRPL45, SRM, CNDP2, APLN, RPL22L1, TMEM258, SMCR8,
SC5D, TMEM184A, PBXIP1, SELENOH, ADISSP, PNKD, AMN, SLC39A11, DYM, KCNG3, PAK1IP1, GNPDA2, SPG11, GOLGA8F, MYMK, SLC25A46, MCCC1, MYDGF, DCK, KLLN, SCAMP3, NUDT14, LOC284751, ZNF565, VTRNA1-2,
ABCA1, VAPA, MIR4485, OLA1, AGA, PACC1, LOC100287015, FBXW8, RPL23, MCCC2, SNAR-A5, DPH1, AMPD2, MIR564, DEPDC1, DIP2B, BCOR, SBNO2, IP6K3, LOC613037, TMEM147, ARHGAP45, DDX10, DRC3, CENPU,
SLC60A2, EXOSC5, NOMO2, DHX35, BLM, ANKRD27, PDIA5, LOC728855, LIN28B, C10orf53, HSPD1, LOC100499227, SNAR-A14, MTSS2, H4C11, POP1, TMEM169, ZMYND12, CRB3, TAFA4, MTERF3, EEF2K, TIMM22, E2F6, SEPHS2,
ESF1, KPNA3, SCRN2, HECTD3, ATP6V0E1, DUSP5P1, ELK1, GOLT1A, ZNF221, FADD, LDAH, CUTA, RAD23A, ZBTB49, LIN52, NFAT5, TAF12, FAM86C1P, ZNF526, MTFP1, OSGEP, LEMD3, CLPSL2, SNAR-C2, ERP29,
RPA1, PUS1, LMTK2, ADCK1, AMDHD2, NR5A1, LOC100129726, GALT, WDFY1, GOLGA2P10, PECR, HSPBAP1, GTF2H2C, REV3L, SNAP29, OSTM1, TMEM126B, CLK2, SEC61A2, USP14, ACTG1, BLOC1S3, LOC644246, PKD1P1, KAT7,
EIF3CL, DENND6A, RGPD6, NAPA, SMAD6, GYG1, ATXN2, MYBBP1A, HSPE1, GMPPB, SAT2, SLC25A51, ZNF587, F7, RPS14, ASPSCR1, MIR3649, RRAGB, LOC286467, MAP2K1, FDX2, ESYT1, APOA5, LOC139201, MIR4470,
PHKG2, CYSTM1, CIRBP, ARMC9, HSF2, OGDHL, KIDINS220, PAFAH2, SNAR-C1, UROD, CENPP, SERF2-C15ORF63, TMC8, OTUD3, GNAI3, SLC1A5, INF2, PPOX, SCPEP1, TCEAL4, ASXL2, PI4KA, HNRNPA1, ATP6V1E1, TEX10,
GOLGA8G, TTLL4, TSC1, SCFD2, ASPM, HELQ, ACLY, SNHG10, SLC25A6, HSPH1, SNX2, NHLRC3, ADGRF4, EML4, BUB3, LYAR, VPS41, LOC100507401, SAE1, SLC25A16, HINFP, ZBED3, SLC1A7, KHK, IPO4,
PRDX3, MICU1, DTYMK, IFI30, GPX1, ZDHHC4, CFL2, OR4F3, MCOLN1, RAB3GAP2, TCEANC, SLC17A2, CROCC, PWP1, CCDC57, LOC400548, RRAGD, DFFA, NABP1, CEP162, PCBP1-AS1, QTRT1, HOTAIRM1, LOC100133920, TXLNG,
COMMD3-BMI1, UNC79, ATIC, PKN1, PLIN2, TPD52L2, NUP50, ORAI2, CD63, ARMCX6, DNPH1, ELOVL4, MAPK1, OR4F29, PSAP, SPATA12, ARFGEF2, CCNT1, HOOK2, CBX5, ENTPD6, PPFIBP2, TOB1, COL6A4P1, MARVELD2,
SLC25A32, TRAPPC2L, RASA4, ADSL, UCKL1, FNDC3B, LINC00891, ARHGEF16, EMC2, TDG, PER1, LOC284023, SLC26A11, ATP6V1D, C19orf25, TMEM60, LOC440600, SMA4, TRNT1, ZFYVE1, MFHAS1, CPN2, PRPF3, RMND5A, LOC100505761,
CCDC51, IP6K1, HEXB, CPVL, LGALS3BP, SLC25A38, SNAR-A8, ZNF286A, EIF4B, LOC100289341, PKNOX1, PPIP5K1, DTNA, VPS50, LOC100271836, GEMIN8, FAM86FP, DHX37, SLX1A-SULT1A3, ZNF324, TRUB2, FBXO10, ACAD9, H2AC19, STX8,
NDUFS1, ZBTB25, NR1D2, EEPD1, NCR3LG1, DHDDS, MTRNR2L6, FGG, WASHC2EP, RREB1, LOC149837, SGMS1, MRPL36, LMAN2L, TOLLIP, OPA3, GPCPD1, GUSB, APOE, PRPSAP2, TPP1, RBKS, PPP3CA-DT, TRMT1, HEXA-AS1,
AFF4, ZBTB2, HMGN2, WDR6, LOC100093631, RAB3IL1, ACY1, N4BP2L1, ZCCHC8, LOC100507086, MCM8, NUS1, NPM1, SNX13, HPD, SNAR-C5, DESI2, PLCG2, TLE6, MTHFR, CERS6, MACROD1, SPTLC1, MXD3, ANKRD20A2P,
WASH7P, CIPC, ZNF76, TMEM232, ELP3, SCLY, TBC1D17, ARL8B, TCEAL8, CTSB, LINC00494, PACRGL, PYCR2, HSPA9, FTCDNL1, VPS18, SYNRG, LOC654342, EIF1B, CDK7, TRMT6, TRIM25, RNMT, MICOS13, TEN1,
WASH5P, GNPTG, KLF15, LINC02381, CCAR1, NDUFA7, CLK4, MAPK3, PHF20L1, SCAMP4, RANGRF, LOC391322, LOC256880, ASPH, LINC00482, GOPC, ATP6V1H, ZNF263, ARMCX3, KDM4C, CACYBP, ZFYVE26, LTBR, SASH1, TBCEL,
RPS28, EFTUD2, MPV17, UTP3, HOXD4, LOC678655, BEX2, UBA52, RNF213, OSBPL8, G6PC3, NOMO3, PRPF39, ANKRD20A4P, MSI2, LCORL, TRIM11, FTL, SYPL2, NOP10, WTAP, UNC13D, CHTF8, ADAMTS6, SLC37A3,
MIR636, SHMT1, GET3, UBXN6, GRIK4, KLC4, ARX, AP1S2, THNSL1, ETV1, ENO1-AS1, HMGXB3, SMIM29, SMYD4, PEX7, TMEM42, VMA12, TMEM132A, ANKRD20A3P, PSME3IP1, NCKAP1, CBARP, BIRC7, CLUH, ENOPH1,
C2CD4A, SNAR-A9, TM9SF4, TEKT4P2, LOC100131234, STAG1, MTCH1, LIN54, ATAD3B, MRPL58, PURA, NPTN, MIEF1, RAB11FIP1, MIR4461, CORO1B, RUFY1, SNAR-C4, MAFB, WASHC4, XRCC3, LOC100133612, ST3GAL5, ZSWIM8, MIR4521,
MFSD11, RAD51D, MAFG, DAD1, ADNP2, KAT5, SREK1, PIP4K2C, GTF2H2C_2, CHSY1, RAMAC, CC2D1B, UTP15, VPS13C, MANBA, SLC38A7, MITD1, FAABTP, FAHD1, NUAK2, CYBA, SSR3, STK25, MGAT2, CCNB1,
UBA6, SLC26A1, SLC25A40, ANKRD12, DNAH7, ATXN1L, NARF, SCARB2, LOC400236, SGSH, SCAF11, LUC7L2, CAMLG, CCDC9, BIVM, FAF1, GPD1, LTAP1, MYL12A, PAIP2, APOA2, SCAF4, PNPLA7, PLA2G4C, TEF,
SNRNP48, HNRNPA1L2, EIF3K, RNASEK-C17orf49, HCFC1R1, PLA2G6, JMY, ZNF775, RUMY4, LOC100506714, SLC12A7, CD46, HOXA5, ETF1, SNAR-A4, GEM, RAD51AP1, TRAPPC8, ZNF799, DIAPH2, PMS2, NOP14, PFKFB2, CD2BP2, NFXL1,
TESK2, ALDH3B1, SPINDOC, NAGLU, HEATR5A, CACUL1, ZBTB26, CT45A6, NR5A2, GNS, UQCRH, LAPTM4B, NEMP1, PSMA5, FHIT, ZBTB46, GAS5, HSDL1, PIM2, ANLN, URB2, DERL1, GMNN, LOC642826, BNIP3L,
FEN1, WDR43, LRPPRC, ATF2, LOC100134368, EFCAB13, UQCC5, NSMCE2, LOC100506713, ZNF207, GTF2A1, ATP6AP1, LAMTOR3, PGCKA1, PSMD9, LAMTOR1, PNPT1, HERPUD1, PINK1, E2F1, RGL1, RNF103-CHMP3, TOR1A, ANGEL1, STXBP2,
FBXL5, SSR1, PPARGC1A, CLTA, CCDC40, PGBD4, WASHC2C, MMS19, PRELID1, LOC652276, FGGY, WEE1, GUSBP3, ARMC1, NAGK, MICAL2, LOC100270804, GUSBP11, SLF2, POLDIP2, LINC00548, TSR2, USP2, RLIG1, CT45A5,
LOC285074, LOC442421, THAP5, GABARAP, DBI, C1QTNF2, SDF4, TBC1D15, DIAPH1, MIR3917, RIMOC1, LOC642236, SPART-AS1, FLJ46300, SETMAR, ANKRD31, QTRT2, TMED10, LRRC58, PHC3, PTPDC1, RAB22A, LOC92249, DPAGT1, ANKRA2,
SLC26A2, FNIP2, SMC3, RCCD1, NOL8, FAXDC2, PEX14, EPC1, UTP4, NISCH, DNAAF5, GOLGA8DP, ZDHHC16, SGTA, KICS2, SLC35D4, RRN3P2, TSNARE1, DMAC2L, STAG3L1, MIEN1, SUZ12, PLS1, SRFBP1, TPP2,
MGC72080, AMN1, PDCD6, SNIP1, STAG3L3, GLMP, ANAPC13, TM7SF3, RRP1B, RAN, MRPL45P2, IFNLR1, TIMELESS, MAX, LOC100293516, TOGARAM1, IRF9, C12orf76, HOXA7, FLJ34208, DRC9, DHCR7, UTP20, SLC51B, TSR3,
ILRUN, UQCC6, LOC100132741, AKR7A2, CHCHD2, MIR3178, ATP5MF, LOC100129917, EEF1B2, DHX33, NEURL2, GMPPA, NUDT9, PUM3, SLC25A36, MMAA, ISG20, CISD1, ZNF292, HNRNPM, DNAJB9, LSS, STX6, RAB24, ITPA,
MAN1B1, UBXN8, CTIF, RHOU, SETD6, CLCN4, KIF16B, STAMBP, OLMALINC, FOXM1, WDR77, USPL1, MIR3928, SULT2A1, NT5DC3, LOC100505826, OSBPL1A, BTBD7, POLR2J, DDX11L2, GNL2, ALDH4A1, MAPK12, SACK1G, PKN2,
PIAS2, PCM1, LIPG, ATP6V1B2, CLCN5, ZNF202, TOR3A, PEPD, LOC541471, TAF6L, CKAP5, RCHY1, ZBTB21, MLX, VGF, TSEN2, FAM167B, XPNPEP1, PPP1R3C, UPP1, LACTB2, PCYT2, TRMT10B, ARAP1, CASP8,
PNISR, H2AZ1, DDX54, TBC1D8, TOP1, RLF, SLC25A33, GTF2H2B, RBMXL1, FAM86C2P, RPN1, ABCC2, GTF2IRD2B, ACOX1, SLC36A1, DUSP1, KDM2B, TPTE, GAPVD1, SLC68A1, MIR4522, TBC1D5, NKX3-1, HAGH, HLA-E,
HOXC9, EIF3F, UBA6-DT, TIMM13, KYAT3, NR1D1, APRT, ESYT3, NCAPH, ZNF317, GGA2, HSD17B7, WSB1, MST1, RBM18, GATA5, COPRS, BBS9, TOP3B, SLC23A2, TEN1-CDK3, RPL24, TMEFF2, ORM1, EXOSC1,
MAST3, MTHFD2, ZNF286B, WDR75, SLC35B4, HPS3, BOD1, KCTD5, M6PR, ABCF3, LOC728554, C7orf25, BATF2, RAD50, ATF6B, LOC201617, PNPLA6, ATF7IP2, CHIC1, FOXRED1, GOLGA8EP, PRICKLE3, COMMD8, TBC1D13, SLC17A5,
SRPRA, SLC16A1, GATAD1, ST13, EIF4A3

Gene set: USF1 HepG2 hg19
